glutaric acidemia type 3
Rattus norvegicus, Alliance of Genome Resources disease annotations

A peroxisomal disease characterized by isolated accumulation of glutaric acid in the absence of other clinical phenotype that has material basis in homozygous or compound heterozygous mutation in the SUGCT gene on chromosome 7p14.1.

Identifier: DOID:0112246
Synonyms: GA3; GA III; glutaric aciduria 3; Glutaric Aciduria III; glutaric aciduria type 3; Glutaryl-CoA Oxidase Deficiency
Parent terms: is a autosomal recessive disease; is a Glutaric Aciduria; is a peroxisomal disease
Evidence codes: IEA electronic annotation

Associated genes (1):
- Sugct (succinylCoA:glutarate-CoA transferase): implicated via orthology, IEA based on SUGCT (Hsa), Sugct (Mmu)
